microRNA set: PeBoW complex (GO:0070545)
Species: Mus musculus
Database: miEAA, GO Annotations indirect mature

microRNAs (7):
mmu-miR-452-5p, mmu-miR-467f, mmu-miR-669c-3p, mmu-miR-466f-3p, mmu-miR-137-3p, mmu-miR-466q, mmu-miR-325-3p
